# Tumour necrosis factor, conserved site

Organism: Homo sapiens
Source: Harmonizome dataset InterPro Predicted Protein Domain Annotations
Set type: protein domain
Association: protein-protein domain associations by sequence similarity to domain signatures
Measurement: association by computational motif search

Genes (11):
- LTA (lymphotoxin alpha)
- CD70 (CD70 molecule)
- FASLG (Fas ligand)
- TNF (tumor necrosis factor)
- TNFSF8 (TNF superfamily member 8)
- CD40LG (CD40 ligand)
- TNFSF10 (TNF superfamily member 10)
- TNFSF13 (TNF superfamily member 13)
- LTB (lymphotoxin beta)
- TNFSF4 (TNF superfamily member 4)
- TNFSF9 (TNF superfamily member 9)

Link: https://www.ebi.ac.uk/interpro/entry/IPR021184
